# MTF2 (metal response element binding transcription factor 2)

Organism: Homo sapiens
Source: ChEA3 tissue library, retina
Content: genes co-expressed with the factor in samples of this tissue

Co-expressed genes (300):
NAA16, CCNT2, NSUN6, KLHL23, SMARCAD1, PDE7A, CPSF6, FAM117B, SPAST, SP3, ARL5B, PHF14, FUBP1, U2SURP, CCT6A3P, PBRM1, PGAP1, TRIM24, SNAPC3, TRIM33, NSD3, SREK1, UBR5, CHD1, DHX15,
RBBP4, PHF20L1, CDH12P2, TCERG1, PTBP2, SFPQ, DHX9, CREB1, DCAF16, PURG, ZNF84, NKTR, ZBTB10, ADGRA3, SRSF10, N4BP2, CCNJ, ZSCAN23, DMTF1, CRACD, FAM76B, EZH2, ZBTB39, MASP2, PMS1,
MLLT10, HNRNPU, CCT6A2P, HNRNPH1, HNRNPR, TRIM71, SF3B1, DHX36, TNKS, ACVR2B, CNTRL, NEK3, WDR27, ZNF138, RFX3, NR2C2, ANAPC4, ZMYM2, FOXN2, ZNF195, PHIP, MATR3, MAP3K7, CCDC14, E2F5,
RBM12B, ZSCAN9, TFDP2, LCOR, MAPK8, NVL, UHRF2, STOX2, PPWD1, TGFBR1, ITGB3BP, SRSF12, ZBTB26, CNOT6, CAVIN4, SUPT20H, GRIP1, EMSY, MED23, EPC2, MARCHF6, CEP57, SINHCAF, NUP160, NDUFAF7,
ZNF140, SLCO5A1, BCL11A, CEP170, SMARCA5, TRMT13, SENP7, PANK3, TMEM218, C14orf39, SUV39H2, H3-3A, THUMPD2, TIA1, KDM1A, CCDC112, INTS8, ATF7IP, LRP6, EML4, XRCC5, EIF3EP1, RCOR3, YTHDC2, ADGRL2,
C9orf72, TTC21B, RP3-403A15.5, C8orf44, CREBZF, CCDC138, LCORL, PSPC1, ZFP69, RP4-635E18.9, WDR48, PAPOLG, PTMA, ZFP62, VASH2, CAND1, AADAT, UBXN7, SESTD1, RBM8A, TPR, RP11-488L18.4, FUT9, HECTD2, ANKRD10,
ZSCAN12, NRARP, ZNF117, EFCAB7, DACH1, PDS5B, CASD1, TTC14, PNISR, GPHRB, C2orf68, TSTD2, PGBD1, PCGF3, PRP4K, BCLAF1, TET3, ZNF184, HDAC2, SIRT1, SECISBP2, KIAA1958, PRPF39, TRIM13, LDLRAD3,
PPIEL, SEPSECS, CBR4, RP4-777O23.3, NCBP1, CIBAR1, TMEM170B, IQCB1, PUM2, CDC7, BICD1, DPY19L2, NFXL1, FNBP1L, CEP85L, ZKSCAN7, PRDM10, KCTD3, RIF1, HMGB1, ZNF678, CCDC88A, ZNF704, CHD7, ZNF33B,
C2CD5, NR2C1, HNRNPDL, NAALAD2, LRRC40, PCDHB15, ZNF852, FANCC, SLF1, PELI1, MARCKS, WDR33, ZNF22, ADGRB3, PLEKHA8, CXXC4, SLC16A9, CCDC34, AASDHPPT, HAUS3, DCP1A, SLC25A36, NBPF12, EED, TAF1A,
ZNF655, OSGEPL1, YEATS2, ZNF300, ZC3H12C, KMT5B, FNBP4, EDRF1, GTF2I, TMPO, MSL2, WDR19, RGS17, RBPJ, WRN, YAE1, CD207, KIAA0408, ZC3H11A, AGAP4, ROBO2, TUT4, NHLRC3, CEP290, GLCCI1,
CPAP, CEP97, RP11-295P9.13, ZNF3, MEIS1, TRDMT1, NIPBL, MRPS31, TDG, RC3H2, HP1BP3, CNOT2, KLRA1P, KALRN, TRIM45, PHOSPHO2, ZNF454, KIF15, CCDC39, ZNF197, DPY19L2P1, HNRNPK, USPL1, ING3, SASS6,
LGR4, ZNF670, REV1, CEPT1, SLC10A7, RNF214, ANKRD50, BTAF1, ZSCAN16, MAGI1, SRSF11, TRAPPC11, CYP2R1, GTF3C4, TOPBP1, FAM13B, IPO9, DNAJC24, RASGEF1B, SMARCC1, CEP78, TMEM169, SOS2, TMTC4, TADA1
